piRNA binding
Xenopus tropicalis, Gene Ontology annotations

Binding to a piRNA, a Piwi-associated RNA, a 24- to 30-nucleotide RNA derived from repeat or complex DNA sequence elements and processed by a Dicer-independent mechanism.

Identifier: GO:0034584
Synonyms: Piwi-associated RNA binding
Parent terms: is a regulatory RNA binding
Aspect: molecular function
Evidence codes: IBA biological aspect of ancestor; IEA electronic annotation; ISS sequence or structural similarity

Genes annotated directly (4):
- piwil1 (piwi-like RNA-mediated gene silencing 1): enables, IEA
- piwil2 (piwi-like RNA-mediated gene silencing 2): enables, ISS; IEA
- piwil3 (piwi-like RNA-mediated gene silencing 3): enables, IBA
- piwil4 (piwi-like RNA-mediated gene silencing 4): enables, IBA
